# creatine transmembrane transport

Organism: Xenopus laevis
Source: Gene Ontology annotations
Aspect: biological process
Evidence codes: ISS sequence or structural similarity

The directed movement of creatine across a membrane.

Genes annotated directly (1):
- slc16a12.S (solute carrier family 16 member 12 S homeolog): acts upstream of or within, ISS

Identifier: GO:0015881
Parent terms: is a monocarboxylic acid transport; is a modified amino acid transport; is a carboxylic acid transmembrane transport
